fatty acyl-[ACP] hydrolase activity
Homo sapiens, Gene Ontology annotations

Catalysis of the reaction: a fatty acyl-[ACP] + H2O = a fatty acid + H+ + holo-[acyl-carrier protein].

Identifier: GO:0016297
Synonyms: acyl-[acyl-carrier protein] hydrolase activity; acyl-[acyl-carrier-protein] hydrolase activity; acyl-ACP hydrolase activity; acyl-ACP thioesterase activity
Parent terms: is a thiolester hydrolase activity
Aspect: molecular function
Evidence codes: IDA direct assay; IEA electronic annotation

Genes annotated directly (2):
- FASN (fatty acid synthase): enables, IEA
- OLAH (oleoyl-ACP hydrolase): enables, IDA PMID:26663084; IEA
